Organism: Homo sapiens
Source: Harmonizome dataset PFOCR Pathway Figure Associations 2024
Set type: pathway
Association: protein-pathway associations extracted from figures in published literature
Measurement: association by literature curation

Genes (12):
- ALOX15 (arachidonate 15-lipoxygenase)
- CBS (cystathionine beta-synthase)
- DPP4 (dipeptidyl peptidase 4)
- ELAVL1 (ELAV like RNA binding protein 1)
- FDXR (ferredoxin reductase)
- GLS2 (glutaminase 2)
- GPX4 (glutathione peroxidase 4)
- NOX1 (NADPH oxidase 1)
- SAT1 (spermidine/spermine N1-acetyltransferase 1)
- SLC25A28 (solute carrier family 25 member 28)
- SLC7A10 (solute carrier family 7 member 10)
- SLC7A11 (solute carrier family 7 member 11)

Gene set: PMC10310766__F2
Canonical pathway of p53 that regulates ferroptosis (Pathway Figure Optical Character Recognition, )
Study: PMC10310766
Link: https://pfocr.wikipathways.org/figures/PMC10310766__F2.html
